cardiac amyloidosis
Homo sapiens, Rat Genome Database disease ontology annotations

This is a disease in which cardiac tissue is infiltrated by amyloid fibrils. Patients with cardiac amyloidosis commonly develop diastolic and systolic dysfunction, progressive heart failure (HF), arrhythmias, and symptoms of orthostatic hypotension.

Identifier: DOID:9000299
Synonyms: amyloid cardiomyopathy; amyloid heart disease; amyloid heart muscle disease; amyloidosis of heart; senile cardiac amyloidosis
Parent terms: is a amyloidosis
Evidence codes: IAGP association of genotype and phenotype

Genes annotated directly (2):
- TTR (transthyretin): IAGP from ClinVar PMID:12351683; IAGP from ClinVar PMID:1335038; IAGP from ClinVar PMID:14640030; 10 more
- PKP2 (plakophilin 2): IAGP from ClinVar PMID:25351510
